Organism: Homo sapiens
Source: Enrichr library Rummagene signatures
Set type: gene sets mined from supplementary tables of open-access papers
Resource: https://rummagene.com/

Labelled down (15):
- SNAI2 (snail family transcriptional repressor 2)
- DHRS3 (dehydrogenase/reductase 3)
- PEMT (phosphatidylethanolamine N-methyltransferase)
- CAT (catalase)
- HGF (hepatocyte growth factor)
- PSME3 (proteasome activator subunit 3)
- GGT5 (gamma-glutamyltransferase 5)
- HADH (hydroxyacyl-CoA dehydrogenase)
- LGMN (legumain)
- CD36 (CD36 molecule (CD36 blood group))
- LUM (lumican)
- IGF1 (insulin like growth factor 1)
- DDIT4 (DNA damage inducible transcript 4)
- RBP4 (retinol binding protein 4)
- PTGES (prostaglandin E synthase)

Set: PMC9538974-JCB 202111137 TableS3.xlsx-AD16 EX527 Down Genes GO BP-Unnamed 16
Study: PMC9538974
